# Poisoning by analgesics, antipyretics, and antirheumatics

Organism: Homo sapiens
Source: Enrichr library PheWeb 2019
Set type: genes mapped to variants associated with a trait
Resource: http://pheweb.sph.umich.edu/

Genes (16):
MNS1 ZBTB16 PLA2G4A C6orf118 FIGN KIF16B RFX7 TEX9 ELOVL5 CACNA2D1 MTMR7 DNAJC11 TSPYL5 ABL1 PRKCQ ZCCHC2
